Organism: Xenopus tropicalis
Source: Alliance of Genome Resources disease annotations
Evidence codes: IEA electronic annotation

Associated genes (3):
- il17rc (interleukin 17 receptor C): implicated via orthology, IEA based on IL17RC (Hsa)
- LOC105947414 (adapter protein CIKS): implicated via orthology, IEA based on TRAF3IP2 (Hsa)
- mapk8 (mitogen-activated protein kinase 8): implicated via orthology, IEA based on MAPK8 (Hsa)

Further genes annotated to more specific terms (2):
il17ra stat1

Disease: chronic mucocutaneous candidiasis
A candidiasis that refers to a heterogeneous group of disorders characterized by recurrent or persistent superficial fungal infections located in skin, located in mucous membrane, or located in nail due to T-cell defects, has-agent Candida species and has symptom scaling of skin lesions, has symptom thickening of nails, has symptom swollen periungal tissue, and has symptom scarring of the scalp.
Identifier: DOID:2058
Synonyms: chronic mucocutaneous candidiases
Parent terms: is a candidiasis; is a dermatomycosis; is a nail disease
Child terms with annotated genes: immunodeficiency 31C (1); immunodeficiency 51 (1)
